# Non-spherocytic hemolytic anemia due to hexokinase deficiency ORPHA:90031

Organism: Homo sapiens
Source: Enrichr library Orphanet Augmented 2021
Set type: genes associated with a disease
Resource: http://www.orphadata.org/

Genes (101):
- FKBP8 (FKBP prolyl isomerase 8)
- GMPR (guanosine monophosphate reductase)
- DCTN2 (dynactin subunit 2)
- DLG4 (discs large MAGUK scaffold protein 4)
- TSPAN17 (tetraspanin 17)
- GNB1 (G protein subunit beta 1)
- ZNF185 (zinc finger protein 185 with LIM domain)
- BICD2 (BICD cargo adaptor 2)
- PFKP (phosphofructokinase, platelet)
- CAPZB (capping actin protein of muscle Z-line subunit beta)
- SEPTIN5 (septin 5)
- DCTN1 (dynactin subunit 1)
- ANK1 (ankyrin 1)
- KCTD17 (potassium channel tetramerization domain containing 17)
- KATNB1 (katanin regulatory subunit B1)
- PKM (pyruvate kinase M1/2)
- SELENON (selenoprotein N)
- SLC41A1 (solute carrier family 41 member 1)
- TMEM185A (transmembrane protein 185A)
- FNDC10 (fibronectin type III domain containing 10)
- FLII (FLII actin remodeling protein)
- OGDH (oxoglutarate dehydrogenase)
- ARAP3 (ArfGAP with RhoGAP domain, ankyrin repeat and PH domain 3)
- RARG (retinoic acid receptor gamma)
- DRAP1 (DR1 associated protein 1)
- AP2A1 (adaptor related protein complex 2 subunit alpha 1)
- PIP5K1C (phosphatidylinositol-4-phosphate 5-kinase type 1 gamma)
- RTL6 (retrotransposon Gag like 6)
- ALDOA (aldolase, fructose-bisphosphate A)
- TSPAN5 (tetraspanin 5)
- DAPK3 (death associated protein kinase 3)
- ENO2 (enolase 2)
- LIMK1 (LIM domain kinase 1)
- TFE3 (transcription factor binding to IGHM enhancer 3)
- CACNB1 (calcium voltage-gated channel auxiliary subunit beta 1)
- PPP2R1A (protein phosphatase 2 scaffold subunit Aalpha)
- RAB1B (RAB1B, member RAS oncogene family)
- SLC9A1 (solute carrier family 9 member A1)
- IMPDH1 (inosine monophosphate dehydrogenase 1)
- LDB1 (LIM domain binding 1)
- NCDN (neurochondrin)
- MINK1 (misshapen like kinase 1)
- AP2M1 (adaptor related protein complex 2 subunit mu 1)
- GDI1 (GDP dissociation inhibitor 1)
- PEA15 (proliferation and apoptosis adaptor protein 15)
- TAF6 (TATA-box binding protein associated factor 6)
- ACTR1A (actin related protein 1A)
- UBAC1 (UBA domain containing 1)
- MTCH1 (mitochondrial carrier 1)
- FLNA (filamin A)
- RNF10 (ring finger protein 10)
- ATP13A2 (ATPase cation transporting 13A2)
- CIZ1 (CDKN1A interacting zinc finger protein 1)
- CCDC136 (coiled-coil domain containing 136)
- MMP17 (matrix metallopeptidase 17)
- STRN4 (striatin 4)
- RASA3 (RAS p21 protein activator 3)
- USP20 (ubiquitin specific peptidase 20)
- ZER1 (zyg-11 related cell cycle regulator)
- ZYX (zyxin)
- SCYL1 (SCY1 like pseudokinase 1)
- AP2B1 (adaptor related protein complex 2 subunit beta 1)
- OSBPL5 (oxysterol binding protein like 5)
- PNPLA6 (patatin like domain 6, lysophospholipase)
- PLEKHM2 (pleckstrin homology and RUN domain containing M2)
- KCTD2 (potassium channel tetramerization domain containing 2)
- PPP2R5B (protein phosphatase 2 regulatory subunit B'beta)
- PJA1 (praja ring finger ubiquitin ligase 1)
- FXR2 (FMR1 autosomal homolog 2)
- PXN (paxillin)
- CDC37 (cell division cycle 37, HSP90 cochaperone)
- CHST2 (carbohydrate sulfotransferase 2)
- CAPN1 (calpain 1)
- GAS2L1 (growth arrest specific 2 like 1)
- MFN2 (mitofusin 2)
- SNPH (syntaphilin)
- PACS1 (phosphofurin acidic cluster sorting protein 1)
- PYGB (glycogen phosphorylase B)
- GNB2 (G protein subunit beta 2)
- PPP2R5D (protein phosphatase 2 regulatory subunit B'delta)
- TMCC2 (transmembrane and coiled-coil domain family 2)
- GABBR1 (gamma-aminobutyric acid type B receptor subunit 1)
- MRC2 (mannose receptor C-type 2)
- ADD1 (adducin 1)
- UNC45A (unc-45 myosin chaperone A)
- FAR1 (fatty acyl-CoA reductase 1)
- UBA1 (ubiquitin like modifier activating enzyme 1)
- SLC44A2 (solute carrier family 44 member 2 (CTL2 blood group))
- KIF3C (kinesin family member 3C)
- CALM3 (calmodulin 3)
- GYS1 (glycogen synthase 1)
- MAP7D1 (MAP7 domain containing 1)
- IQSEC2 (IQ motif and Sec7 domain ArfGEF 2)
- MBOAT2 (membrane bound glycerophospholipid O-acyltransferase 2)
- WDR1 (WD repeat domain 1)
- HK1 (hexokinase 1)
- PPM1J (protein phosphatase, Mg2+/Mn2+ dependent 1J)
- RTL8C (retrotransposon Gag like 8C)
- G6PD (glucose-6-phosphate dehydrogenase)
- PNMA1 (PNMA family member 1)
- EVI5L (ecotropic viral integration site 5 like)
